mRNA polyadenylation
Mus musculus, miEAA, miRPathDB GO Biological process mature

microRNAs (3):
mmu-miR-369-3p, mmu-miR-374b-5p, mmu-miR-874-3p
